Gene list: fibromyalgia
Species: Homo sapiens
Database: Harmonizome dataset DISEASES Text-mining Gene-Disease Association Evidence Scores
Description: A chronic disorder of unknown etiology characterized by pain, stiffness, and tenderness in the muscles of neck, shoulders, back, hips, arms, and legs. Other signs and symptoms include headaches, fatigue, sleep disturbances, and painful menstruation. (Experimental Factor Ontology, EFO_0005687)
Set type: disease
Association: gene-disease associations from automated text-mining of biomedical literature
Measurement: association by text-mining

Genes (205):
HTR3A, TAC1, SIK1, COMT, NPS, TIA1, IGF1, TSKU, PSMB8, POMC, DDX46, CRH, SERPINA1, CIDEC, NCAM1, GNB1, NAA60, SLC6A4, MRPL49, ZFTRAF1, GZMB, CRP, CD68, PRF1, NPY,
TACR1, FLT3LG, VASN, TSC22D3, OPRM1, LEP, BDNF, IFNB1, NDUFB8, PNLIP, AGPAT2, CALCA, CD4, IL1B, NGF, EDC3, FMR1, BSCL2, ARHGDIB, PDXP, IL6, MGAM, CAVIN1, PLIN1, IL2,
CYP2D7, P2RX3, CYP2D6, MYT1L, SST, SNRPD1, TRPV1, CCL16, HTR3B, ELP2, PRSS21, GATA2, CACNA1F, LILRB1, PGAM1, TNF, MAOA, SULT2A1, CD79A, INS, PTH, ORM2, MYDGF, TK2, ASIC3,
TAAR1, GCH1, GHRH, CROCC, MAF, LYZ, IL1RN, PREP, SPAG1, NAV1, C11orf40, SLC32A1, TNFRSF1B, RTN1, CD7, HGS, RRAS2, CD5, GHRL, TPH1, FICD, PEPD, NRXN3, SLC6A3, ZMPSTE24,
CS, GRIN2D, PNOC, TRH, ALPG, ALPP, ALPL, GPR135, RECQL5, NCBP1, ELP1, TKT, CILK1, WDHD1, TOLLIP, AMT, SIGIRR, NR3C1, SNAP25, SLC6A6, MLLT1, IGFBP3, CXCL8, GBP1, PRL,
ELANE, IL2RA, LIPC, DRD4, IGLV5-52, KAT8, CYP1A2, SERPINA6, FBXW2, TRIM25, KMO, P2RX4, POLB, STX11, AADACL3, POMP, CAT, PRKG1, MEFV, HECA, CCL2, ASPSCR1, SCN9A, PRRC2A, NDUFS4,
PRKCA, ELAVL2, HOPX, LSP1, MED28, WDFY2, KCNK2, NR3C2, AKT2, BPGM, PGAM2, SCG2, ICAM1, MRS2, TRIM21, VPREB1, ITGAX, SCN10A, TALDO1, RBMS1, NBL1, GRIA4, S100A8, GPX1, RETN,
APLP1, AZGP1, GAL, AMPD1, CFP, SERPINF2, IRS1, TNFRSF1A, MX1, PLAUR, TARP, TNFRSF8, DYNLT1, LPL, S100A9, ALK, AGL, CDIPT, CD2, BANF1, GNAQ, FRZB, CAV1, ABCC6, ASRGL1,
INSR, LMNA, SUMF2, C1S, FOXL2
